15q13 3 copy number variation syndrome
Homo sapiens, Harmonizome dataset WikiPathways Pathways 2024

Link: https://www.wikipathways.org/pathways/WP4942.html
Set type: pathway
Association: protein-pathway associations from curated pathways
Measurement: association by literature curation

Genes (20):
- ARHGAP11B (Rho GTPase activating protein 11B)
- CCL5 (C-C motif chemokine ligand 5)
- CHRFAM7A (CHRNA7 (exons 5-10) and FAM7A (exons A-E) fusion)
- CHRNA7 (cholinergic receptor nicotinic alpha 7 subunit)
- CREBBP (CREB binding lysine acetyltransferase)
- FAN1 (FANCD2 and FANCI associated nuclease 1)
- FANCD2 (FA complementation group D2)
- FYN (FYN proto-oncogene, Src family tyrosine kinase)
- GOLGA8H (golgin A8 family member H)
- GOLGA8O (golgin A8 family member O)
- GOLGA8Q (golgin A8 family member Q)
- GOLGA8R (golgin A8 family member R)
- GPR75 (G protein-coupled receptor 75)
- GRM6 (glutamate metabotropic receptor 6)
- KAT2B (lysine acetyltransferase 2B)
- KLF13 (KLF transcription factor 13)
- MTMR10 (myotubularin related protein 10)
- OTUD7A (OTU deubiquitinase 7A)
- SERPINH1 (serpin family H member 1)
- TRPM1 (transient receptor potential cation channel subfamily M member 1)
